Transcription factor: GLI4 (GLI family zinc finger 4)
Species: Homo sapiens
Database: ChEA3 tissue library, breast
Content: genes co-expressed with the factor in samples of this tissue

Co-expressed genes (300):
ADCK5, ZFTRAF1, PPP1R16A, SHARPIN, KIFC2, CPSF1, OPLAH, HDAC10, ZC3H3, SCRIB, RHPN1, HSF1, MROH1, PARP10, CHKB-CPT1B, FASTK, RHOT2, TRABD, TNK2, SPPL2B, TUBGCP6, NOXA1, GPAA1, MIB2, MAPK15,
TAF1C, ADAMTS13, IDUA, FAAP100, NRBP2, CPT1B, TRMT2A, ARHGAP39, MAPK8IP3, SCX, LMF1, TMEM259, PTOV1, KMT2B, CLASRP, RP11-514P8.6, ZNF205, ZNF692, VPS9D1, ACAP3, PIDD1, PNKP, SNAPC4, ATP13A1, C1orf159,
BOP1, PLEKHN1, CIMAP1B, MYL5, CAPN15, CHTF18, CHKB, LRCH4, SYMPK, RTEL1-TNFRSF6B, RP11-274B21.3, SAP25, LZTR1, PPP1R12C, TCIRG1, PRR22, HGS, TMEM175, RECQL4, RHBDF1, ANKRD11, LMF2, HEXD, CLCN7, OBSCN,
DMPK, RABEP2, PIGQ, ZNF316, GGA1, UBALD1, D2HGDH, RFNG, LIME1, MAN2C1, SGSM2, TELO2, DENND6B, LZTS2, DHX34, GSDMD, ZBTB48, DGAT1, WASH2P, TRMT1, TEPSIN, B4GALNT4, PKD1P6, MIIP, FBXL6,
SIX5, AP1G2, ZNF862, TYK2, ZMIZ2, TP53I13, ZFP41, FAHD2CP, CTBP1, TAFAZZIN, GRAMD1A, RING1, INPP5E, WDR24, TMEM86B, CABIN1, FAM156B, DGKQ, BRF1, AKAP8L, ARFGAP1, APBB3, KAT2A, POLRMT, DCAF15,
TSC2, ABHD17A, AGAP6, MZF1, SF3A2, E4F1, ARHGEF1, CAPN10, ABCA7, OGFR, HAGHL, ANAPC2, ARHGAP33, MAU2, NPIPB3, CNKSR1, NPDC1, EML3, CFAP410, KCTD13, DUS1L, PKD1, WASH7P, CCDC57, CEP131,
WASHC1, TECPR1, MICAL1, ATG4B, PLA2G4B, PCED1A, FBRSL1, WASH3P, FBXO46, ZNF865, MED25, SLC38A10, AGER, TBC1D17, PPP6R2, PNPLA7, BICRA, MMP25, TTLL3, ZNF276, NEURL4, YJU2B, HSF4, TYMP, DPP7,
SAPCD1, ABHD16B, AGAP3, HIP1R, RP11-1212A22.1, EHMT2, ADGRB1, MYO15B, HOOK2, RP11-34P13.15, PLXNB1, ZNF213, TOP3B, THBS3, TNRC18, ARHGAP4, INPPL1, RAB40C, ENKD1, SULT1A3, PPIL2, MAP2K7, INTS1, NPIPA1, FHIP2B,
IRF3, SNRNP70, LCAT, SLC25A29, SFSWAP, SSBP4, TNFRSF14, TAF6L, CC2D1A, MAPK11, PTP4A3, GPSM1, TSNARE1, WDR90, RP11-231C14.4, AMDHD2, INTS11, WASH6P, CCDC154, BICDL2, FAM193B, DGKZ, PICK1, ADAMTS10, MCRIP1,
CRACR2B, XAB2, EPS8L2, RUSF1, CCDC159, CCS, NPIPB5, ZNF775, ATAD3B, NME3, CENPT, PI4KAP1, NAPRT, CICP14, AC138969.4, SLC75A1, CUL9, PLXNB3, SH3GL1P3, SGSM3, AGAP5, NPIPA7, GFUS, RNF31, RP5-867C24.1,
GAA, SCNN1D, SLC2A4RG, SPDYE10, BTBD2, STK25, NKTR, MTA1, WDR6, AGAP4, PILRB, ATN1, NISCH, MAP3K10, TSPOAP1, SUPT5H, PHB1P19, METTL25B, FZR1, GPS1, ASPSCR1, SHC2, SCAF1, USP20, AKAP17A,
RBBP8NL, TRAPPC14, ASCC2, ZNF444, SELENOO, MEGF6, FKBP8, CAMTA2, ZNF653, GIGYF1, CRIP2, IL17RC, MAP3K6, MAP3K11, OBSL1, FAM157A, NCKAP5L, ARSA, SIGIRR, GAK, CROCC, FBXW5, DCST2, SLC67A1, SEMA6C
